# aconitate hydratase activity

Organism: Caenorhabditis elegans
Source: Gene Ontology annotations
Aspect: molecular function
Evidence codes: IBA biological aspect of ancestor; IDA direct assay; IEA electronic annotation

Catalysis of the reaction: citrate = isocitrate. The reaction occurs in two steps: (1) citrate = cis-aconitate + H2O, (2) cis-aconitate + H2O = isocitrate. This reaction is the interconversion of citrate and isocitrate via the labile, enzyme-bound intermediate cis-aconitate. Water is removed from one part of the citrate molecule and added back to a different atom to form isocitrate.

Genes annotated directly (2):
- aco-1 (Cytoplasmic aconitate hydratase): enables, IDA PMID:12438312; IEA; IBA
- aco-2 (putative aconitate hydratase, mitochondrial): enables, IEA; IBA

Identifier: GO:0003994
Synonyms: aconitase activity
Parent terms: is a hydro-lyase activity
